Organism: Rattus norvegicus
Source: Rat Genome Database disease ontology annotations
Evidence codes: ISO sequence orthology

Genes annotated directly (1):
- Plat (plasminogen activator, tissue type): ISO from CTD PMID:10914357

Disease: Spinal Epidural Hematoma
A rare epidural hematoma in the spinal epidural space, usually due to a vascular malformation (CENTRAL NERVOUS SYSTEM VASCULAR MALFORMATIONS) or TRAUMA. Spontaneous spinal epidural hematoma is a neurologic emergency due to a rapidly evolving compressive MYELOPATHY.
Identifier: DOID:9000158
Synonyms: spinal epidural hematomas; spinal epidural hemorrhage
Parent terms: is a Hematoma
